Drug targets in DrugBank (Homo sapiens), drug, status and target genes

Setmelanotide (approved): MC4R
3,6,9,12,15-PENTAOXAHEPTADECAN-1-OL (experimental): MCAT
BMS-830216 (status not stated): MCHR1
NGD-4715 (status not stated): MCHR1
Murizatoclax (status not stated): MCL1
Tapotoclax (status not stated): MCL1
Xanthinol (approved, withdrawn): MDH2, RPL3, IDH3A, GAPDH, NNT, OGDH
Alrizomadlin (status not stated): MDM2, TP53
Cis-[4,5-Bis-(4-Bromophenyl)-2-(2-Ethoxy-4-Methoxyphenyl)-4,5-Dihydroimidazol-1-Yl]-[4-(2-Hydroxyethyl)Piperazin-1-Yl]Methanone (experimental): MDM2
Cis-[4,5-Bis-(4-Chlorophenyl)-2-(2-Isopropoxy-4-Methoxyphenyl)-4,5-Dihyd Roimidazol-1-Yl]-Piperazin-1-Yl-Methanone (experimental): MDM2
Idasanutlin (status not stated): MDM2, ERBB4
Navtemadlin (status not stated): MDM2
Serdemetan (status not stated): MDM2
Siremadlin (status not stated): MDM2, TP53
D-Malic acid (experimental): ME2, CS
Mesoxalic acid (experimental): ME2
Tartronate (experimental): ME3, ME2
Becocalcidiol (status not stated): MED1, VDR
Revumenib (approved): MEN1
2-({6-[(3-Chlorophenyl)amino]-9-isopropyl-9H-purin-2-yl}amino)ethanol (experimental): MERTK, CSNK1G1
Tamnorzatinib (status not stated): MERTK, AXL
1-(4-fluorophenyl)-N-[3-fluoro-4-(1H-pyrrolo[2,3-b]pyridin-4-yloxy)phenyl]-2-oxo-1,2-dihydropyridine-3-carboxamide (experimental): MET
1-[(2-NITROPHENYL)SULFONYL]-1H-PYRROLO[3,2-B]PYRIDINE-6-CARBOXAMIDE (experimental): MET
2-(4-fluorophenyl)-N-{[3-fluoro-4-(1H-pyrrolo[2,3-b]pyridin-4-yloxy)phenyl]carbamoyl}acetamide (experimental): MET
3-[3-(4-methylpiperazin-1-yl)-7-(trifluoromethyl)quinoxalin-5-yl]phenol (experimental): MET
AMG-208 (status not stated): MET
AMG-337 (status not stated): MET
BMS-777607 (status not stated): MET
Capmatinib (approved): MET
Crizotinib (approved): MET, MST1R, ROS1, ALK
JNJ-38877605 (status not stated): MET
K-252a (experimental): MET, MAP2K1
Merestinib (status not stated): MET
N-(3-chlorophenyl)-N-methyl-2-oxo-3-[(3,4,5-trimethyl-1H-pyrrol-2-yl)methyl]-2H-indole-5-sulfonamide (experimental): MET
N-({4-[(2-aminopyridin-4-yl)oxy]-3-fluorophenyl}carbamoyl)-2-(4-fluorophenyl)acetamide (experimental): MET
PF-04217903 (status not stated): MET
SAR-125844 (status not stated): MET
SGX-523 (status not stated): MET
Savolitinib (status not stated): MET
Tepotinib (approved): MET, MTNR1B, NISCH
